SGSM2 (Homo sapiens): relations recorded in curated interaction databases

SGSM2 interacts with AFP (IntAct/BioGRID/HPRD) [PMID 16169070]; CA12 (IntAct/BioGRID/HPRD) [PMID 16169070]; CELSR3 (IntAct/BioGRID/HPRD) [PMID 16169070]; CETN1 (IntAct/BioGRID) [PMID 28514442, 33961781]; CHD3 (IntAct/BioGRID/HPRD) [PMID 16169070]; DCAF13 (BioGRID) [PMID 29499938]; DSCR9 (IntAct) [PMID 35914814]; EGFR (IntAct/BioGRID/HPRD) [PMID 16169070]; FNBP1L (IntAct/BioGRID/HPRD) [PMID 16169070]; GDPD2 (IntAct/BioGRID/HPRD) [PMID 16169070]; GNPDA1 (HPRD) [PMID 16169070]; HNRNPL (BioGRID) [PMID 28611215]; ILF2 (IntAct/HPRD) [PMID 16169070]; KHDRBS3 (IntAct/BioGRID) [PMID 16169070]; MPP1 (IntAct/BioGRID/HPRD) [PMID 16169070]; MTDH (BioGRID) [PMID 22199357]; PNO1 (IntAct/BioGRID/HPRD) [PMID 16169070]; PTN (IntAct/BioGRID/HPRD) [PMID 16169070]; PTPRN (IntAct/BioGRID) [PMID 28514442, 33961781]; PTPRN2 (BioGRID) [PMID 33961781]; RAB2A (BioGRID) [PMID 21808068]; RAB2B (BioGRID) [PMID 21808068]; RAB3A (BioGRID) [PMID 21808068]; RAB3B (BioGRID) [PMID 21808068]; RAB9A (BioGRID) [PMID 21808068].
SGSM2 interacts with RAB9B (BioGRID) [PMID 21808068]; RGMA (IntAct/BioGRID/HPRD) [PMID 16169070]; RPS25 (IntAct/BioGRID/HPRD) [PMID 16169070]; RXRB (IntAct) [PMID 20195357]; TOP3B (BioGRID) [PMID 35748872].